Organism: Homo sapiens
Source: ChEA3, ARCHS4 co-expression library
Content: the 300 genes whose expression follows the factor's most closely across public RNA-seq samples

Co-expressed genes (300):
TTC16, B3GALT1, CDHR4, HSPE1P10, GANC, EARS2, NAP1L6P, SOX4, DPYSL2, SOX11, CC2D2A, DNAJC14, TCF4, ID4, WDR1, MARCHF6, STMN1, TULP4, NSRP1, NFIA, TRMT9B, CYP3A43, NFIB, WNK3, ISY1-RAB43,
PPP6R1, TTC3, RAB35, SZRD1, ELAVL4, PFN1, SYT14, FADS6, ZNF738, ANXA11, DDX10P2, ZNF286B, FAM221A, RNFT2, KIF21A, MOGS, TSPYL1, SDF4, ELF4, MSN, ZNF283, NHSL1, NREP, CAPZB, CHD7,
CBX5, POU3F2, APH1A, SALL3, RAB5C, SCG3, MYT1L, LASP1, CSK, ETNK1, CHRNA7, OAZ1, RAB1B, U2AF2, UPF1, ZC2HC1A, MROH8, MAGI2, FOXA2, TBC1D24, ZNF891, FLII, GRK2, TAGLN2, LNPK,
DCAF15, MAP1B, GPR137C, NR2F1, ABI2, NPFFR1, PFKFB2, BEX1, RO60, OGFR, MYEF2, RUNX1T1, CYBA, KIAA0408, ROBO2, ZDHHC15, TOR1AIP2, CSNK1G2, FAM171B, NUCB1, VASP, ZNF793, SLC7A14, SEZ6L, EHBP1L1,
RER1, SART1, RUFY3, CAPN1, BCRP1, ZNF704, ZBTB7B, HNRNPL, WASF3, KLF2P2, RAB3B, XPNPEP3, SRGAP2B, ARPC1B, OPRD1, TKT, TRIM25, EEF1D, EFHD2, PDS5B, THAP5, GRK6, LCLAT1, CNKSR3, RPS6KA4,
PPP1R9A, MARCKS, RPL12, TMED9, NBEA, EIF4H, EIF5A, MYH9, SBNO2, ENDOV, CORO1B, TMC2, TNIP1, PTCHD1, GNB2, SH3BP1, SGCB, TUBA1A, RALY, RRAGD, TPM3, HAND2, TBL1XR1, CADM1, NACC1,
GNAI2, STAT6, CORIN, FZD3, MGAT1, ZBTB20, CFL1, ENAH, ZDHHC5, TMEM259, PRKCSH, MEIS2, SKIDA1, MAP3K13, ZBTB8B, S100A11, PHB1P15, ATXN7L3, NOP9, RAPGEF1, TNRC6B, UGGT2, ICA1L, HUNK, MAPKAPK2,
EML5, OR6D1P, NELFB, PBX2, GSTA4, CDH2, NUDT3, NCAM1, LINC02210, AKT3, ZNF8, MGAT4B, LHFPL5, PYGO1, ETFBKMT, PPP1CB, RPS6KA1, PIEZO1, INTU, CSNK1A1, SCHIP1, KIF6, KLF16, ZNF677, PAX6,
HDGF, DZANK1, PACSIN2, ZNF713, FBRS, SYNJ2BP, CXXC4, DIAPH1, ZNF826P, MAPK10, KCTD19, MAN2B1, TRIM2, TENM4, TLN1, LCP1, TAP2, GANAB, SEPTIN9, DAZAP1, MCF2L2, ARAP1, CLIC1, DOCK2, DRAXIN,
HCLS1, CDC42BPA, PNPLA6, CSRNP3, EPB41L4A, TMC6, TMEM33, RPL29P25, CHMP4B, ZYX, LRRC49, ZDHHC7, PPP1R9B, CLPTM1, MAP2, BCL11A, SMARCD2, ZNF382, JADE2, ZNF532, PPP1R18, SH3BP5L, PRPF19, ZNF286A, MORF4L1,
CAMK2D, TMSB15B, TPD52L2, FNBP1L, TUB, EML3, SCN3A, PES1, TRA2A, ST18, SRSF6, NBEAL1, IFNWP15, IQGAP1, MGAT4C, TMSB15A, HNRNPUL2-BSCL2, CCDC122, NOVA1, UNC93B1, IFT81, BLTP2, YKT6, RAC2, MTA2,
SSBP2, PXN, EIF3G, P4HB, ESRRA, EIF3B, TIA1, GRINA, ZNF774, CXADR, PHLPP2, PNMA2, ZNF321P, MYO9B, CLUH, PRR13, MINK1, EHD1, TCIRG1, SANBR, DNM2, PTPN6, ADRM1, ARHGEF18, SRGAP2C

Transcription factor: SMAD9 (SMAD family member 9)
